Gene list: PMC9010035-Table2.XLSX-down Sample 4 Vs Sample 0-Unnamed 1
Species: Homo sapiens
Database: Enrichr library Rummagene signatures
Study: PMC9010035
Set type: gene sets mined from supplementary tables of open-access papers
Resource: https://rummagene.com/

Labelled down (731):
AAMDC, ABLIM3, ACO2, ACOT1, ACOT2, ACTR1B, ACY1, ADAM15, ADCK2, ADCY9, ADD2, ADNP2, ADRA1D, AHNAK2, AKT1, AMDHD2, ANXA6, AP3M2, APBA2, APEH, ARHGAP1, ARHGAP21, ARHGAP33, ARHGAP5, ARL10,
ARPIN, ASF1B, ATAD2, ATAD3A, ATAD3B, ATAD3C, ATF1, ATL1, ATP6V0C, ATP9A, ATRIP, AURKA, AURKB, B3GALNT1, B4GALT1, BAALC, BACE1, BCL2L1, BCL2L2, BCL7A, BCL7B, BICD2, BIRC5, BLOC1S3, BOK,
BOP1, BRCA1, BRCA2, BTBD6, BUB1B, CAB39, CABLES2, CAD, CAMKK2, CARM1, CASTOR2, CASTOR3P, CAVIN1, CBX6, CCDC15, CCDC25, CCDC92, CCHCR1, CCIN, CCNE2, CCNF, CD151, CD164, CD320, CD68,
CD9, CDC37, CDC45, CDC50A, CDC6, CDCA5, CDCP1, CDH24, CDK14, CDK16, CDK2, CDKN2C, CDR2L, CDT1, CEACAM21, CENPA, CENPB, CENPF, CENPI, CENPN, CENPO, CENPW, CEP128, CEP131, CEP20,
CEP55, CHAF1A, CHAF1B, CHRAC1, CHST14, CHST3, CISD2, CIT, CKAP2L, CLEC14A, CLIP2, CLP1, CLSPN, CLTB, CNEP1R1, COG8, COMMD4, COMTD1, COPRS, COPS8, COX7A1, CREB3, CRELD2, CRYAB, CRYL1,
CSE1L, CSK, CSRP1, CTNNBIP1, CTSL, CTSV, CTTN, DAG1, DBN1, DCBLD2, DCLRE1B, DDA1, DDIT4L, DDX19A, DDX23, DDX54, DEGS1, DENND5A, DHCR24, DHX37, DIAPH1, DLG5, DNER, DOK1, DPCD,
DPYSL2, DSN1, DTL, DTYMK, DYNC2I2, E2F1, E2F8, ECE1, ECH1, EDNRA, EHD1, EMC6, EMG1, EML1, EMP2, EPB41L3, EPDR1, EPHB1, EPN1, ERG, ERLIN1, ERO1A, ESCO2, ESYT1, ETS2,
EXO1, EXO5, EXTL3, FAM107B, FAM110B, FAM171A1, FAM174C, FAM219A, FAM219B, FAM32A, FAM47E, FAM47E-STBD1, FANCI, FBF1, FBLN2, FBLN7, FBXL18, FCRLA, FCRLB, FDPS, FEN1, FGF5, FKBP11, FOXM1, FOXP4,
FOXRED2, G3BP2, G6PC3, GABARAPL1, GABARAPL3, GALNT18, GALNT6, GANAB, GATAD2A, GHDC, GINS2, GINS3, GINS4, GLCE, GLE1, GLTP, GNA11, GNAI2, GNG2, GOLGA2, GOLGA3, GOPC, GPAA1, GPR3, GPRIN1,
GPX8, GRIN2D, GTSE1, GYS1, H1-1, H1-2, H1-3, H1-4, H1-5, H2AC12, H2AC18, H2AC19, H2AC20, H2AC21, H2AC4, H2AC7, H2AC8, H2AJ, H2AX, H2AZ1, H2BC11, H2BC13, H2BC18, H2BC5, H3C13,
H3C14, H3C15, H3C2, H4C1, H4C11, H4C12, H4C13, H4C14, H4C15, H4C16, H4C2, H4C3, H4C4, H4C5, H4C6, H4C8, H4C9, HABP4, HARS2, HAS2, HASPIN, HBA1, HBA2, HCFC1, HDAC1,
HDGFL2, HELLS, HEXIM2, HGSNAT, HIRIP3, HIVEP1, HJURP, HMGN2, HNRNPA1, HNRNPA1L2, HNRNPA1L3, HROB, HS3ST2, HS3ST3A1, HSDL2, ICMT, ID2, IFI27, IFI27L1, IFI27L2, IFI30, IFT54, IGFBP4, IL13RA2, IL1R1,
INCENP, INF2, INPP5A, IQGAP3, IRX3, ISG20L2, ISY1, ISY1-RAB43, JOSD2, KCNC4, KCNJ15, KCNN4, KCNS3, KCTD20, KDM2B, KIAA1217, KIF1C, KIF2C, KIF3C, KIF4A, KIF4B, KIFC1, KLF13, KLHDC8B, KNSTRN,
KRT19, KRT33A, LAMTOR5, LBHD1, LDLRAP1, LIG1, LIMS1, LMF2, LMNB2, LPCAT1, LRFN4, LRRC15, LRRC20, LRRC32, LRRC45, LRRC8D, LSM2, LTBP1, MAD2L2, MAEA, MAF1, MAFB, MAMSTR, MANF, MAP1A,
MAP1S, MAP3K6, MAP7D1, MCM10, MCM2, MCM3, MCM4, MCM5, MCM6, MCM7, MCM8, MEA1, MED11, MELK, MESD, MEX3D, MGLL, MICAL2, MICOS10-NBL1, MIEF2, MLEC, MMP1, MND1, MPDU1, MPZL1,
MRAP2, MRFAP1, MRFAP1L1, MRPL49, MRPS2, MRPS34, MRTFB, MSRB3, MT1X, MT2A, MVD, MXD3, MYBL2, MYH9, MYO18A, MYO9B, NAAA, NACC1, NBL1, NCAPG2, NCAPH, NCAPH2, NCBP2AS2, NCK2, NDC80,
NDOR1, NDUFS2, NEIL3, NELFB, NEMP1, NES, NEURL1B, NFATC2IP, NFE2L1, NFKBIB, NGEF, NGFR, NHSL2, NHSL3, NIP7, NIPSNAP1, NKAPD1, NOG, NOLC1, NOTCH3, NPDC1, NPM3, NPR3, NPTX1, NR1H2,
NRM, NSD2, NT5DC3, NTNG1, NUBP2, NUDC, NUDCD3, NUDT22, NUDT8, NUSAP1, OGFR, OLFML2B, ORC1, OSBPL5, PAFAH1B2, PALM2AKAP2, PAQR4, PARL, PARP2, PCMTD2, PCNX3, PDF, PDSS2, PDXP, PELI3,
PERP, PET117, PFKL, PGAP6, PGF, PHETA1, PHETA2, PHF5A, PIGW, PIMREG, PITX2, PKMYT1, PKN3, PLA2G12A, PLA2G15, PLCB3, PLCE1, PLCL2, PLCXD1, PLEC, PLEK2, PLEKHM1, PLEKHM2, PLXNA1, PMF1,
PMF1-BGLAP, PMVK, POC1A, PODXL, POFUT1, POLA2, POLD1, POLD2, POLD4, POLE, POLR2C, POLR2D, POMGNT1, PPP1R14B, PPP1R18, PPP1R3E, PPP1R9B, PPP2R3A, PRC1, PRDX4, PRKAR2A, PRKG2, PRMT6, PRPS2, PRRG1,
PSKH1, PSMC3, PSMC3IP, PTGS2, PTMS, PYCR3, QPRT, R3HCC1, RAB11A, RAB40C, RABGEF1, RABL6, RAC1, RAD23A, RAD51, RAD54L, RAPGEF1, RASA3, RASA4, RASA4B, RASD2, RBAK, RBL1, RBM15B, RBM38,
RCC1L, RECQL4, REEP4, RELL1, REST, RFC2, RFC3, RFC5, RFWD3, RGCC, RGS19, RGS4, RIBC2, RIN2, RNASEH2A, RNASEH2C, RNF114, RNF144A, RNF152, RNF25, RPL39L, RPP25, RPS6KA4, RRBP1, RRM1,
RRM2, RRP7A, RRP7BP, RTN3, S100A4, SAC3D1, SAMD1, SCAF1, SCAMP4, SCARA3, SCARF2, SDC1, SDC4, SDF2L1, SEC11A, SEC61A1, SEMA7A, SENP3, SEPHS1, SEPTIN9, SETD7, SF3B2, SFRP1, SH2B1, SHCBP1,
SIGLEC15, SIPA1, SIPA1L1, SIPA1L3, SIVA1, SKA2, SLC17A9, SLC25A1, SLC25A29, SLC27A4, SLC30A6, SLC33A1, SLC35B2, SLC36A1, SLC66A2, SLC7A8, SMAD5, SMC1A, SMPD4, SMTN, SNAI1, SNAPC2, SNRPA, SNX8, SOX12,
SPC24, SPC25, SPECC1L, SPHKAP, SPRY4, SRP9, STIL, STIMATE, STMN1, STMN3, STX12, STX16, STX2, SULF1, SUN2, SUOX, SUV39H1, SUV39H2, SWI5, SYNE2, SYTL3, TACC3, TBC1D10B, TBC1D9B, TCEANC2,
TCF19, TCF3, TCF7, TCOF1, TELO2, TFDP1, TFDP3, TFPI2, TFRC, TGFB1, TGFBR1, TGOLN2, THBD, TICRR, TIMELESS, TK1, TLCD1, TLE1, TLE5, TM2D2, TMED9, TMEM106C, TMEM132B, TMEM141, TMEM158,
TMEM200B, TMEM219, TMEM33, TNFAIP1, TNFSF12, TNFSF12-TNFSF13, TOLLIP, TOMM22, TOMM34, TONSL, TOR4A, TPM4, TPX2, TRAF3, TRAPPC12, TREX2, TRIM34, TRIOBP, TRIP13, TRNP1, TROAP, TSLIG3A, TSR2, TTC9C, TTLL12,
TUBA1C, TUBB3, TXNDC12, TYMS, TYRO3, UBE2T, UBFD1, UHRF1, UNC45A, UNG, USF3, USP21, VANGL1, VAPB, VASP, VAT1, VGF, VOPP1, VPS25, WBP11, WBP4, WDHD1, WDR24, WDR45B, WDR54,
WDR62, WDR76, WNT7B, XRCC2, YIPF3, YTHDF2, YTHDF3, ZC3H4, ZCCHC24, ZDHHC16, ZDHHC18, ZFP62, ZFP90, ZIK1, ZNF205, ZNF324, ZNF324B, ZNF367, ZNF426, ZNF445, ZNF521, ZNF536, ZNF551, ZNF580, ZNF618,
ZNF629, ZNF641, ZNF664, ZSWIM9, ZW10, ZWINT
